cellular response to nutrient
Canis lupus familiaris, Gene Ontology annotations

Any process that results in a change in state or activity of a cell (in terms of movement, secretion, enzyme production, gene expression, etc.) as a result of a nutrient stimulus.

Identifier: GO:0031670
Parent terms: is a response to nutrient; is a cellular response to nutrient levels; is a cellular response to chemical stimulus
Child terms with annotated genes: carbon catabolite regulation of transcription (3); cellular response to methionine (4); cellular response to vitamin (11)
Aspect: biological process
Evidence codes: IEA electronic annotation

Genes annotated directly: involved in, IEA (5):
CDKN2B MTOR PDK2 PLD1 RPS6KB1

Further genes annotated to more specific terms (17):
- A0A8I3MHS7
- A0A8I3N5K8
- CDON (cell adhesion associated, oncogene regulated)
- CYP27B1 (cytochrome P450 family 27 subfamily B member 1)
- FES (FES proto-oncogene, tyrosine kinase)
- GAS6 (growth arrest specific 6)
- LOC476816 (folate receptor beta)
- LOC609612 (folate receptor alpha)
- MAT2A (methionine adenosyltransferase 2A)
- MLXIPL (MLX interacting protein like)
- NCOA1 (nuclear receptor coactivator 1)
- OGT (O-linked N-acetylglucosamine (GlcNAc) transferase)
- POSTN (periostin)
- PRMT1 (protein arginine methyltransferase 1)
- SAMTOR (S-adenosylmethionine sensor upstream of mTORC1)
- SFRP1 (secreted frizzled related protein 1)
- VDR (vitamin D receptor)
